posterior superior lateral protocerebrum
Drosophila melanogaster, Alliance of Genome Resources curated wild-type expression

Posterior subregion of the superior lateral protocerebrum.

Identifier: FBbt:00040046
Synonyms: posterior SLP; PSLP
Parent terms: is a synaptic neuropil subdomain; part of superior lateral protocerebrum

Genes expressed here (4):
- Gr43a (Gustatory receptor 43a): (adult stage, in situ reporter) PMID:23178127; (adult stage, in situ reporter) PMID:25702577
- Mip (Myoinhibiting peptide precursor): (adult stage, in situ reporter) PMID:26948873; (adult stage, immunohistochemistry) PMID:26948873; 1 more
- Mmp2 (Matrix metalloproteinase 2): (adult stage, in situ reporter) PMID:23766327
- Gr64a (Gustatory receptor 64a): (adult stage, in situ reporter) PMID:25702577
